Organism: Homo sapiens
Source: Human Phenotype Ontology gene annotations

Genes with this phenotype in their diseases (18):
- GTF2E2 (general transcription factor IIE subunit 2): Trichothiodystrophy (ORPHA:33364, occasional)
- NHEJ1 (non-homologous end joining factor 1): Cernunnos-XLF deficiency (ORPHA:169079, very frequent)
- LMNA (lamin A/C): mandibuloacral dysplasia with type A lipodystrophy (OMIM:248370)
- MPLKIP (M-phase specific PLK1 interacting protein): Trichothiodystrophy (ORPHA:33364, occasional)
- AARS1 (alanyl-tRNA synthetase 1): Trichothiodystrophy (ORPHA:33364, occasional)
- WRN (WRN RecQ like helicase): Werner syndrome (OMIM:277700, 1/1)
- LIG4 (DNA ligase 4): LIG4 syndrome (ORPHA:99812, very frequent)
- CARS1 (cysteinyl-tRNA synthetase 1): Trichothiodystrophy (ORPHA:33364, occasional)
- ZMPSTE24 (zinc metallopeptidase STE24): mandibuloacral dysplasia with type B lipodystrophy (OMIM:608612)
- GTF2H5 (general transcription factor IIH subunit 5): Trichothiodystrophy (ORPHA:33364, occasional)
- POLD1 (DNA polymerase delta 1, catalytic subunit): mandibular hypoplasia-deafness-progeroid syndrome (OMIM:615381, 4/4)
- ERCC2 (ERCC excision repair 2, TFIIH core complex helicase subunit): Trichothiodystrophy (ORPHA:33364, occasional)
- RAD50 (RAD50 double strand break repair protein): Nijmegen breakage syndrome-like disorder (OMIM:613078, 1/1)
- TARS1 (threonyl-tRNA synthetase 1): Trichothiodystrophy (ORPHA:33364, occasional)
- DBR1 (debranching RNA lariats 1): Trichothiodystrophy (ORPHA:33364, occasional)
- RNF113A (ring finger protein 113A): Trichothiodystrophy (ORPHA:33364, occasional)
- WNT10A (Wnt family member 10A): Schopf-Schulz-Passarge syndrome (OMIM:224750); Schöpf-Schulz-Passarge syndrome (ORPHA:50944, occasional)
- ERCC3 (ERCC excision repair 3, TFIIH core complex helicase subunit): Trichothiodystrophy (ORPHA:33364, occasional)

Phenotype: Bird-like facies
Identifier: HP:0000320
Synonyms: Bird-like facial appearance
Parent terms: is a Abnormal facial shape
